Organism: Mus musculus (genes given as human orthologs)
Source: Harmonizome dataset MPO Gene-Phenotype Associations
Set type: phenotype
Association: gene-phenotype associations from phenotyping studies of knockout mice
Measurement: association by various assays depending on phenotype

Genes (15):
VDR, SLC14A2, CSF1, CHST8, DKKL1, GSTK1, AQP8, SLC14A1, TIMP1, NOS2, TBC1D4, LGR4, INHA, PLCB1, FMR1

Gene list: increased testis weight
greater average weight of the male reproductive glands (Mammalian Phenotype Ontology, MP_0004851)
Link: http://www.informatics.jax.org/searches/Phat.cgi?id=MP:0004851
